# Highly expressed in Mesenchymal stem cell derived bone marrow

Organism: Rattus norvegicus
Source: miEAA, Cellular miRNAome Highly expressed mature

microRNAs (11):
- rno-let-7c-5p
- rno-let-7f-5p
- rno-let-7i-5p
- rno-miR-100-5p
- rno-miR-143-3p
- rno-miR-181a-5p
- rno-miR-21-5p
- rno-miR-22-3p
- rno-miR-222-3p
- rno-miR-30a-5p
- rno-miR-92a-3p
